GO term: cytosolic small ribosomal subunit
Species: Xenopus tropicalis
Database: Gene Ontology annotations
Description: The small subunit of a ribosome located in the cytosol.
Identifier: GO:0022627
Parent terms: is a small ribosomal subunit; part of cytosolic ribosome
Aspect: cellular component
Evidence codes: IBA biological aspect of ancestor; IEA electronic annotation; ISS sequence or structural similarity

Genes annotated directly (2):
- rps21 (ribosomal protein S21): part of, ISS; IBA
- rps3a (ribosomal protein S3A): part of, IEA

Genes annotated directly: part of, IEA; IBA (4):
rps14, rps2, rps24, rpsa

Genes annotated directly: part of, IBA (22):
rps28 rps25 rps13 rps27 rps16 rps8 rps15a rps11 rps29 rps7 rps20 rps26 rps9 rps12 rps27l rps4x rps23 rps3 rps5 rps19 fau rps10
